Gene set: decreased circulating aspartate transaminase level
Species: Mus musculus (genes given as human orthologs)
Database: Harmonizome dataset MPO Gene-Phenotype Associations
Description: less than normal concentration in the blood of this enzyme, which catalyzes the reversible transfer of an amine group from l-glutamic acid to oxaloacetic acid, forming alpha-ketoglutaric acid and l-aspartic acid; aids in diagnosis of viral hepatitis and myocardial infarction (Mammalian Phenotype Ontology, MP_0005632)
Link: http://www.informatics.jax.org/searches/Phat.cgi?id=MP:0005632
Set type: phenotype
Association: gene-phenotype associations from phenotyping studies of knockout mice
Measurement: association by various assays depending on phenotype

Genes (17):
G0S2, NR2C2, SLC25A21, CELSR1, WWOX, DLG4, AGO1, MYD88, NOS2, DBN1, CHD7, ASL, LRIG1, NDUFS3, PEX3, LDHA, TRIM27
